Organism: Rattus norvegicus
Source: Rat Genome Database disease ontology annotations
Evidence codes: IEP expression pattern; IMP mutant phenotype; ISO sequence orthology

Genes annotated directly (5):
- Irf5 (interferon regulatory factor 5): treatment, ISO PMID:28620671
- Pf4 (platelet factor 4): IEP PMID:29275615
- Ppbp (pro-platelet basic protein): IEP PMID:29275615
- Sell (selectin L): IMP PMID:21641115
- Xpc (XPC complex subunit, DNA damage recognition and repair factor): treatment, IEP PMID:24930134

Disease: Electric Burns
Burns produced by contact with electric current or from a sudden discharge of electricity.
Identifier: DOID:9006439
Synonyms: Electric Burn
Parent terms: is a Electric Injuries; is a Burns
